# PMC11952327-media-1.pdf-26-ENSG00000130751_NPAS1

Organism: Homo sapiens
Source: Harmonizome dataset Rummagene Transcription Factor Associations 2026
Set type: transcription factor
Association: gene-transcription factor associations from automated text-mining of biomedical literature
Measurement: association by text-mining

Genes (22):
- ACR (acrosin)
- APLN (apelin)
- ASPG (asparaginase)
- CCDC78 (coiled-coil domain containing 78)
- CLDN4 (claudin 4)
- COX6B2 (cytochrome c oxidase subunit 6B2)
- ENDOU (endonuclease, poly(U) specific)
- FAM131C (family with sequence similarity 131 member C)
- FAM228A (family with sequence similarity 228 member A)
- GABRE (gamma-aminobutyric acid type A receptor subunit epsilon)
- GDF10 (growth differentiation factor 10)
- GLDN (gliomedin)
- HAPLN2 (hyaluronan and proteoglycan link protein 2)
- HES7 (hes family bHLH transcription factor 7)
- HMCN2 (hemicentin 2)
- KCNJ1 (potassium inwardly rectifying channel subfamily J member 1)
- LUZP4 (leucine zipper protein 4)
- RAB38 (RAB38, member RAS oncogene family)
- RBM44 (RNA binding motif protein 44)
- RGS11 (regulator of G protein signaling 11)
- TAF7L (TATA-box binding protein associated factor 7 like)
- TMEM225B (transmembrane protein 225B)

Study: PMC11952327
